Organism: Homo sapiens
Source: Enrichr library Rare Diseases GeneRIF ARCHS4 Predictions
Set type: genes associated with a disease
Resource: https://www.ncbi.nlm.nih.gov/gene/about-generif

Genes (200):
ABCA2, ABR, ACAP3, ADAM11, ADAM22, ADCY1, ADGRB2, ADGRL1, AGAP1, AGAP2, AGAP3, AK5, ANK2, APBA1, APBB1, APLP1, ARHGAP21, ARHGAP35, ARHGEF11, ASPNAT, ATN1, ATP1A3, ATP2B2, ATP2B3, ATP6V0A1,
ATP9A, B3GAT1, BRSK1, BSN, CADM2, CADM3, CALM3, CAMK2A, CAMK2B, CAMKK2, CAMTA2, CDC42BPB, CDK5R1, CEND1, CHD5, CHN1, CIC, CLASP2, CLIP2, CLIP3, CLSTN3, CNTNAP1, CPLX1, CPLX2, CTIF,
DCTN1, DIRAS1, DIRAS2, DLG2, DLG4, DLGAP1, DNAJB2, DNAJC6, DNM1, DOCK3, DUSP8, DYNC1H1, DYNLL2, ENC1, EPB41L1, FAIM2, FAM131B, FAM168A, FBXL16, GABBR1, GAS7, GDI1, GNAO1, HCN2, HECTD4,
HERC1, HIPK2, HPCAL4, IDS, IQSEC1, KALRN, KCNA2, KCNC1, KCNC3, KCNJ9, KCNQ2, KIAA0513, KIF1A, KIF1B, KIF3C, KIF5A, KLC2, LGI3, LMTK3, LONRF2, LYNX1, MADD, MAP1A, MAP2, MAP3K10,
MAPK8IP1, MAPK8IP2, MAPK8IP3, MAPRE3, MAPT, MCF2L, MEGF8, MICAL3, MPRIP, MTCL2, MTSS2, MTURN, MYO5A, NAPB, NCAM1, NCDN, NCS1, NDFIP1, NDRG2, NDRG4, NFASC, NISCH, NPIPA1, NPTXR, NRXN2,
NSG2, NUMA1, NYAP1, OLFM1, PACS2, PACSIN1, PAFAH1B1, PDZD4, PHYHIP, PI4KA, PIP5K1C, PKD1, PNMA8B, PPFIA3, PPP2R2C, PPP2R5B, PPP3R1, PRKCE, PRRC2B, PSD, PSD3, RAB3A, RAB6B, RALGDS, RERE,
RIMS3, RP5-1187M17.10, RPH3A, RUNDC3A, RUSC2, SBF1, SCAMP5, SCD5, SCN2A, SEPTIN3, SEPTIN5, SGSM2, SLC12A5, SLC17A7, SLC1A2, SLC22A17, SLC6A17, SLC8A2, SMARCC2, SNAP25, SNAP91, SNPH, SPTAN1, SPTBN2, SPTBN4,
SRCIN1, SRRM2, STX1B, STXBP1, SULT4A1, SV2B, SYN1, SYN2, SYNGAP1, SYP, SYT1, SYT11, THRA, TMEM151B, TMEM59L, TMOD2, TOM1L2, TPPP, TUBB4A, UNC13A, UNC5A, VAMP2, WDFY3, YWHAG, ZSWIM8

Gene list: Cluttering
